Relations of Homo sapiens ASCL4 in MSigDB transcription factor motif sets, through Pathway Commons

ASCL4 has its expression controlled by ATP12A; CBFA2T2; CBFA2T3; CEBPA; CRX; FOXA1; FOXF2; HNF1A; HSF1; HSF2; LEF1; MECOM; PAX4; PITX2; POU3F2; POU6F1; PRRX2; RFX1; RUNX1; RUNX2; TCF4; TP53; VSX1.